Organism: Mus musculus
Source: Enrichr library Allen Brain Atlas
Set type: genes expressed above or below the brain average in a brain structure
Resource: http://www.brain-map.org/

Up-regulated or higher (301):
Abca8b, Abhd14b, Abhd16a, Acot12, Acvr2a, Adcy6, Adgrl2, Agtr1a, Aldh18a1, Ankmy2, Arl4a, Armc10, Armc7, Armc9, Arr3, Ascc2, Bnc1, Atg10, Rad54l, Aup1, Bcat2, Bcl2l2, Bdh2, Blcap, C10ORF35,
C4ORF26, Camk2d, Carm1, Catsperb, Cbx5, Ccdc137, Ccdc42, Cd247, Cd68, Cdh4, Cdkn2c, Cdo1, Cdrt4, Cenpn, Cep55, Cetn2, Chchd6, Chek1, Clspn, Cmbl, Cmtm4, Cnot1, Col23a1, Colgalt1, Commd10,
Cops8, Cplx4, Cpne2, Cpt1c, Crb1, Crim1, Crnkl1, Crtc2, Csrnp2, Cxcl13, Cyp8b1, Dach1, Ddx39a, Dhrs11, Dmwd, Dnajb11, Dnajb12, Dnajc16, Dsc3, Dus1l, E2f3, E2f4, Eefsec, Efna1, Efs,
Egln2, Eif2ak3, Eif2b2, Eif4ebp2, Eipr1, Eml6, Entpd6, Erlec1, Erlin1, Ern2, Esr1, Fam149b, Fam162a, Fance, Fbf1, Fbxl6, Fem1a, Fgd2, Filip1, Foxd1, Foxj3, Fyco1, Galnt11, Gas1, Gcc2,
Glce, Gmeb1, Gmip, Gnpat, Gpr85, Gps2, Grhl1, Gtf2f2, Gtf2h4, Haus8, Ppox, Hdgf, Hic1, Hinfp, Hint2, Hlcs, Hpcal1, Hps1, Hsd17b10, Hsd3b7, Ikbkb, Il18bp, Il2rg, Ilkap, Kcnc4,
Kcnk13, Kcnv2, Kctd4, Kctd6, KIAA1598, Kif18a, Kif23, Kin, Kng1, Krt23, L2hgdh, Lhfpl1, Lhx2, Lime1, Lman2l, Lmo7, Lpl, Lrrc42, Lsm12, Lypd1, Mapk3, Mapkapk2, Marcksl1, Mdp1, Meig1,
Hgf, Mip, Mkln1, Moxd1, Mphosph6, Mrpl27, Mrps31, Myh11, Myh4, N4bp2l1, Nanp, Negr1, Nfu1, Nkain2, Nle1, Nol11, Nr2f1, Nucb2, Nup43, Oma1, Otof, Otulinl, Oxtr, P2ry12, Pak3,
Parp14, Pcgf1, Pcsk9, Pde9a, Picalm, Pip5k1b, Pkia, Pkig, Plcz1, Plscr3, Ccn3, Plxnc1, Plxnd1, Poc1a, Podnl1, Poglut2, Pole2, Polr2k, Ppm1g, Ppp1r7, Ppp2ca, Prkcz, Prpf39, Prr15l, Prr3,
Psmc3, Pth2r, Ptpn1, Ptpn6, Ptrh2, Ptx3, Rab27a, Rapgef4, Rcc1l, Rfx3, Rhbdf2, Riok3, Rmnd1, Rnf121, Rnf130, Rnf138, Rnpepl1, Ror1, Rreb1, Saa1, Sbsn, Sec16a, Serp2, Sf3a1, Shmt1,
Siglecg, Six1, Slc16a14, Slc17a4, Slc25a22, Slc25a35, Slc26a2, Slc26a8, Slc2a10, Slc2a3, Slc35a4, Slc4a10, Slc52a2, Smoc1, Smpd4, Snrnp27, Spryd4, Sptlc1, Ssr3, Sstr1, Stim1, Stn1, Tbpl1, Tceal5, Tceal9,
Tek, Terf2ip, Tex10, Tgfb3, Thap2, Thbs3, Thoc3, Thra, Tmem120b, Tmem218, Tmem39b, Tmem9, Tmlhe, Tnfaip3, Tomm6, Top2b, Tpp1, Trh, Trhr, Trim24, Trim25, Trmt5, Trpc7, Twsg1, Ube2a,
Ubiad1, Ucp2, Ulbp1, Uncx, Usp10, Usp16, Usp24, Vil1, Vps11, Vps4a, Wdr13, Wdr74, Wipf1, Wtip, Xpo7, Xrcc6, Yap1, Yipf5, Yme1l1, Zdhhc6, Zfp346, Zfp593, Zfp697, ZNF226, ZNF395,
Zxdc

Down-regulated or lower (300):
Adamtsl3, Adipor2, Agtrap, Akap12, Ankrd24, Ankrd34b, Anxa5, Apeh, Apln, Arhgap12, Arhgef10, Arhgef10l, Arhgef15, Asb10, Aspa, Atic, Avl9, Best1, C14ORF93, C17ORF89, C1ql4, C9ORF69, C9orf72, Cacna2d2, Capn2,
Carmil1, Casp9, Cast, Cavin4, Ccdc120, Ccdc61, Ccr6, Cd3g, Cd82, Cdr2l, Chchd1, Chchd10, Chchd3, Chodl, Clcn7, Cldn11, Cldn12, Clec5a, Clic4, Cmtm5, Ccr4, Cntn2, Col11a2, Col15a1, Col18a1,
Colec11, Coro6, Cpeb2, Cpxm1, Cryab, Cryba2, Csf1, Csrp1, Gip, Cxcl3, Cxxc4, Cyb5d1, Cyp27a1, Dck, Ddr1, Deptor, Dnajc25, Dtwd2, Edil3, Eif1b, Endog, Enpep, Enpp4, Ephb1, Esrrg,
Esyt1, Fa2h, Fads6, Fam163a, Fam170b, FAM205A, Fam78b, Fbxl17, Fbxo33, Fgf18, Fgfr2, Flt3, Fmnl3, Fndc5, Fnip2, Fnta, G6pdx, Gab1, Gatm, Glb1l, Glra1, Gnb3, Golgb1, Golim4, Gramd2b,
Grhl2, Grm6, Gsr, Hadhb, Hcn2, Hcn3, Helq, Hivep1, Hjurp, Hjv, Hvcn1, Iah1, Icmt, Ing1, Inpp5a, Itfg2, Itpr3, Kank1, Kcnj10, Kcnj8, Kif13a, Kif5a, Klc4, Klf1, Klhl9,
Klk6, Lgi3, Lingo4, Llgl1, LOC101928991, Lpar1, Lpcat1, Lrrc8c, Lrrtm2, Ltc4s, Lypla1, Map2k6, Map4k2, Mcam, Mcm8, Metrn, Mier1, Minar1, Mitd1, Mkrn3, Mmel1, Mobp, Mog, Mrgprg, Mrpl19,
Mrps11, Msl1, Mag, Mul1, Myo10, Myo1d, Nanos3, Nbas, Ndrg1, Ndufb5, Nfatc2, Nmral1, Nod1, Nol7, Npc1, Nr1h2, Nr5a1, Nrbp1, Nrip2, Nsmaf, Ntn4, Nudcd1, Nus1, Ociad1, Onecut1,
Opalin, Or10q1, Or52b4, P2rx5, Pabir2, Padi2, Pank2, Paqr8, Pcdhb11, Pcdhb8, Pde1c, Pdp2, Pex13, Pgghg, Phactr4, Phip, Phlpp1, Pilra, Pip5kl1, Pkn3, Plcb4, Plcl1, Plcxd2, Plekhg3, Plekhh1,
Plod1, Pnma5, Ppm1n, Ppp1r14a, Pptc7, Prdx1, Mbp, Prom1, Psat1, Psmb9, Ptgds, Ptger1, Ptprm, Pmp22, Qdpr, Rab31, Rab37, Rab39b, Rab44, Rad50, Rasa4, Rbm27, Rbm3, Rbms1, Rdh14,
Rassf4, Rinl, Rnf13, Rtn4ip1, Rttn, Scgn, Scn1a, Scrt1, Sec24a, Selenop, Sema7a, Septin4, Septin7, SERPINB1, Serpinf1, Setbp1, Sgk1, Shcbp1, Slc16a1, Slc25a39, SLC35E2B, Slc38a2, Slc39a14, Smarcd2, Snx19,
Snx29, Sorbs3, Spesp1, Stard5, Stk33, Suclg1, Syt15, Syt2, Taf5, Taok2, Tcirg1, Tektl1, Tifa, Tjp3, Tmem126b, Tmem132c, Tmem192, Tmprss3, Tnnt1, Tpcn2, Tpo, Tpra1, TRIM6-TRIM34, Trim66, Trmu,
Tsc22d3, Tspan17, Tspan2, Ttbk2, Ttf2, Ttyh2, Ufsp2, Uggt2, Ugt8a, Unc5b, Uqcr10, Urod, Vamp1, Vegfb, Vipr2, Vsx2, Vwf, Zcchc17, Zfhx4, Zfp1, Zfp182, Zfp30, Zic5, ZNF251, ZNF804B

Gene set: mantle zone of VAP
